Organism: Xenopus tropicalis
Source: Gene Ontology annotations
Aspect: biological process
Evidence codes: ISS sequence or structural similarity

Genes annotated directly (3):
- cep41 (centrosomal protein 41kDa): acts upstream of or within, ISS
- cfap20 (cilia and flagella associated protein 20): acts upstream of or within, ISS
- ift70a (intraflagellar transport 70a): acts upstream of or within, ISS

GO term: protein polyglutamylation
The addition of one or more alpha-linked glutamyl units to the gamma carboxyl group of peptidyl-glutamic acid.
Identifier: GO:0018095
Parent terms: is a peptidyl-glutamic acid modification
